Organism: Caenorhabditis elegans
Source: TargetScan Worm 6.2
Method: predicted from conserved seed matches in 3' UTRs; 8mer sites are usually the strongest, then 7mer-m8 and 7mer-A1

Predicted targets with a conserved site (133):
adt-3, atf-2, atn-1, B0238.9, bcl-11, bli-4, C03H12.1, C34B4.2, C34F11.8, C36B1.14, C48B6.9, C50D2.1, C50F2.4, carboxypeptidase, cbn-1, ccch-1, ced-3, ceh-32, col-153, cpg-8, cpn-3, cuticlin, cyk-4, dao-4, dhs-5,
dnj-7, dpy-2, E01G4.6, eat-6, efr-3, egl-1, epic-2, F10D11.6, F15B9.8, F15E6.3, F20A1.6, F26E4.3, F32D8.7, F35C11.5, F35D2.2, F46C3.6, F53F4.4, F58A4.2, F59D12.2, fbxl-2, fkb-5, gld-1, glp-1, gpla-1, grl-5,
grl-7, hbl-1, icd-1, ilys-4, inx-12, inx-13, jmjd-2, K04C2.3, K04G2.9, K07H8.2, K09A9.6, kin-1, kin-2, kin-36, lact-3, lin-14, lmbr-1, lpr-5, M03B6.3, mab-3, marg-1, mex-5, mex-6, mig-13, mig-6,
mlt-11, mlt-9, moe-3, mom-2, mrpl-36, nas-4, nhr-41, nlp-1, nlp-67, nlp-99, npr-40, npr-5, nrx-1, oig-8, oma-1, pars-1, pct-1, pdi-2, plc-1, prom-1, pup-2, R02F2.1, R03C1.1, R08D7.7, R09E10.6,
rhr-2, rml-1, rsef-1, sart-3, shc-2, skpo-2, smg-3, smg-6, spia-1, sqd-1, sqt-1, srgp-1, stc-1, T02G5.11, T13F2.9, T16G1.2, T26C5.2, T28D9.4, top-1, unc-15, unc-3, unc-44, unc-46, wrt-2, Y32H12A.7,
Y34B4A.10, Y43D4A.5, Y74C10AR.2, ZC434.3, ZK154.1, ZK858.5, zmp-3, zmp-4

microRNA family (representative): cel-miR-230
